Organism: Caenorhabditis elegans
Source: WormEnrichr library GO Cellular Component AutoRIF
Set type: genes linked to the term through PubMed papers that mention both

Genes (24):
ser-2 npp-13 rgr-1 hsp-16.2 lin-28 snpc-4 hrde-1 rbbp-5 set-1 prde-1 pie-1 wdr-5.1 pal-1 npp-3 dpy-22 div-1 skn-1 rrf-3 prp-8 let-19 imb-1 rsr-2 lin-14 ser-5

Set: DNA-directed RNA polymerase I complex (GO:0005736)
